Gene list: snRNA export from nucleus (GO:0006408)
Species: Drosophila melanogaster
Database: FlyEnrichr library GO Biological Process GeneRIF
Set type: genes linked to the term through PubMed papers that mention both

Genes (12):
- Ran (Ran)
- armi (armitage)
- emb (embargoed)
- Pp2A-29B (Protein phosphatase 2A at 29B)
- aub (aubergine)
- piwi (P-element induced wimpy testis)
- AGO3 (Argonaute 3)
- ZC3H3 (ZC3H3)
- sbr (small bristles)
- zuc (zucchini)
- Cbp80 (cap binding protein 80)
- EcR (Ecdysone receptor)
